salivary gland cancer
Homo sapiens, Alliance of Genome Resources disease annotations

An oral cavity cancer that is located in the salivary gland.

Identifier: DOID:8850
Synonyms: cancer of salivary gland; malignant neoplasm of salivary gland; malignant tumor of the salivary gland
Parent terms: is a oral cavity cancer; is a Salivary Gland Neoplasms
Child terms with annotated genes: salivary gland carcinoma (5)
Evidence codes: IEA electronic annotation

Associated genes (2):
- GON4L (gon-4 like): implicated via orthology, IEA based on Gon4l (Mmu)
- YY1AP1 (YY1 associated protein 1): implicated via orthology, IEA based on Gon4l (Mmu)

Further genes annotated to more specific terms (5):
- UCHL1 (ubiquitin C-terminal hydrolase L1)
- PTGS1 (prostaglandin-endoperoxide synthase 1)
- MIR155 (microRNA 155)
- MTUS1 (microtubule associated scaffold protein 1)
- KDR (kinase insert domain receptor)
